Gene list: CEP350
Species: Homo sapiens
Database: Harmonizome dataset Pathway Commons Protein-Protein Interactions
Description: centrosomal protein 350kDa. The product of this gene is a large protein with a CAP-Gly domain typically found in cytoskeleton-associated proteins. The encoded protein primarily localizes to the centrosome, a non-membraneous organelle that functions as the major microtubule-organizing center in animal cells. The encoded protein directly interacts with another large centrosomal protein and is required to anchor microtubules at the centrosome. It is also implicated in the regulation of a class of nuclear hormone receptors in the nucleus. Several alternatively spliced transcript variants have been found, but their full-length nature has not been determined. [provided by RefSeq, Jul 2008] (NCBI Entrez Gene Database, 9857)
Link: http://www.ncbi.nlm.nih.gov/gene/9857
Set type: interacting protein
Association: protein-protein associations from low-throughput or high-throughput protein-protein interaction data
Measurement: association by data aggregation

Genes (73):
- BRCA1 (BRCA1 DNA repair associated)
- NUCLEOLIN (nucleolin multifunctional protein)
- H2BC3 (H2B clustered histone 3)
- H1-10 (H1.10 linker histone)
- YBX1 (Y-box binding protein 1)
- RTL9 (retrotransposon Gag like 9)
- PABPC1 (poly(A) binding protein cytoplasmic 1)
- DNMT1 (DNA methyltransferase 1)
- NUMA1 (nuclear mitotic apparatus protein 1)
- PHC2 (polyhomeotic homolog 2)
- RNF2 (ring finger protein 2)
- PPARD (peroxisome proliferator activated receptor delta)
- NOA1 (nitric oxide associated 1)
- MOV10 (Mov10 RNA helicase)
- H1-4 (H1.4 linker histone, cluster member)
- MAPK1 (mitogen-activated protein kinase 1)
- CHAF1A (chromatin assembly factor 1 subunit A)
- RPS6KA2 (ribosomal protein S6 kinase A2)
- ZNF33A (zinc finger protein 33A)
- PPP1R3A (protein phosphatase 1 regulatory subunit 3A)
- AHDC1 (AT-hook DNA binding motif containing 1)
- SSB (small RNA binding exonuclease protection factor La)
- IGF2BP3 (insulin like growth factor 2 mRNA binding protein 3)
- ESF1 (ESF1 nucleolar pre-rRNA processing protein)
- NR1H3 (nuclear receptor subfamily 1 group H member 3)
- RING1 (ring finger protein 1)
- LTV1 (LTV1 ribosome biogenesis factor)
- ILF3 (interleukin enhancer binding factor 3)
- ERCC6L2 (ERCC excision repair 6 like 2)
- ZNF33B (zinc finger protein 33B)
- HMGB1 (high mobility group box 1)
- H4C6 (H4 clustered histone 6)
- KIF20B (kinesin family member 20B)
- SCML2 (Scm polycomb group protein like 2)
- ELP4 (elongator acetyltransferase complex subunit 4)
- KHDRBS1 (KH RNA binding domain containing, signal transduction associated 1)
- CEP43 (centrosomal protein 43)
- PLEKHA5 (pleckstrin homology domain containing A5)
- CEP250 (centrosomal protein 250)
- GNL3 (G protein nucleolar 3)
- BRWD1 (bromodomain and WD repeat domain containing 1)
- NAV1 (neuron navigator 1)
- PDCD6IP (programmed cell death 6 interacting protein)
- H3-4 (H3.4 histone, cluster member)
- KRI1 (KRI1 homolog)
- ALYREF (Aly/REF export factor)
- RPS6KA3 (ribosomal protein S6 kinase A3)
- TOPAZ1 (testis and ovary specific TOPAZ 1)
- IGF2BP2 (insulin like growth factor 2 mRNA binding protein 2)
- MAPK3 (mitogen-activated protein kinase 3)
- NCOR2 (nuclear receptor corepressor 2)
- ILF2 (interleukin enhancer binding factor 2)
- PPP2R1A (protein phosphatase 2 scaffold subunit Aalpha)
- UBC (ubiquitin C)
- UBE2O (ubiquitin conjugating enzyme E2 O)
- H1-2 (H1.2 linker histone, cluster member)
- H2AC4 (H2A clustered histone 4)
- ULK2 (unc-51 like autophagy activating kinase 2)
- KNL1 (kinetochore scaffold 1)
- APTX (aprataxin)
- PPARA (peroxisome proliferator activated receptor alpha)
- ZMYM4 (zinc finger MYM-type containing 4)
- PPARG (peroxisome proliferator activated receptor gamma)
- IGF2BP1 (insulin like growth factor 2 mRNA binding protein 1)
- BPTF (bromodomain PHD finger transcription factor)
- LAS1L (LAS1 like ribosome biogenesis factor)
- PPP2CA (protein phosphatase 2 catalytic subunit alpha)
- DCAF12L2 (DDB1 and CUL4 associated factor 12 like 2)
- CBX6 (chromobox 6)
- RAD17 (RAD17 checkpoint clamp loader component)
- MAPK12 (mitogen-activated protein kinase 12)
- DACT1 (dishevelled binding antagonist of beta catenin 1)
- CEP135 (centrosomal protein 135)
